# 14767473-Table4

Organism: Homo sapiens
Source: Harmonizome dataset GeneSigDB Published Gene Signatures
Set type: PubMedID
Association: gene-PubMedID associations by PubMedID of publication reporting gene signature
Measurement: association by data aggregation

Genes (80):
- QARS
- SERPINA5 (serpin family A member 5)
- HSPD1 (heat shock protein family D (Hsp60) member 1)
- RPLP1 (ribosomal protein lateral stalk subunit P1)
- TUFM (Tu translation elongation factor, mitochondrial)
- PUF60 (poly(U) binding splicing factor 60)
- DDX3Y (DEAD-box helicase 3 Y-linked)
- RPLP2 (ribosomal protein lateral stalk subunit P2)
- ZBTB7C (zinc finger and BTB domain containing 7C)
- PCYT1A (phosphate cytidylyltransferase 1A, choline)
- PRSS1 (serine protease 1)
- PSMB4 (proteasome 20S subunit beta 4)
- ARPC3 (actin related protein 2/3 complex subunit 3)
- RAB25 (RAB25, member RAS oncogene family)
- VPS37B (VPS37B subunit of ESCRT-I)
- PSMD14 (proteasome 26S subunit, non-ATPase 14)
- HSPH1 (heat shock protein family H (Hsp110) member 1)
- ACAD9 (acyl-CoA dehydrogenase family member 9)
- PLEKHB2 (pleckstrin homology domain containing B2)
- ATP1A1 (ATPase Na+/K+ transporting subunit alpha 1)
- SLC35B1 (solute carrier family 35 member B1)
- SYNGR2 (synaptogyrin 2)
- GPBP1 (GC-rich promoter binding protein 1)
- CCT6A (chaperonin containing TCP1 subunit 6A)
- SLIRP (SRA stem-loop interacting RNA binding protein)
- EIF3C (eukaryotic translation initiation factor 3 subunit C)
- ZC3H15 (zinc finger CCCH-type containing 15)
- BABAM2 (BRISC and BRCA1 A complex member 2)
- SENP2 (SUMO specific peptidase 2)
- COA1 (cytochrome c oxidase assembly factor 1)
- RPS2 (ribosomal protein S2)
- HSPA1B (heat shock protein family A (Hsp70) member 1B)
- RPL13A (ribosomal protein L13a)
- GOLGA3 (golgin A3)
- GRB14 (growth factor receptor bound protein 14)
- TSPO (translocator protein)
- DEDD2 (death effector domain containing 2)
- GSTM1 (glutathione S-transferase mu 1)
- HK1 (hexokinase 1)
- NR4A1 (nuclear receptor subfamily 4 group A member 1)
- MICU1 (mitochondrial calcium uptake 1)
- GLS (glutaminase)
- HSP90AA1 (heat shock protein 90 alpha family class A member 1)
- RPL23A (ribosomal protein L23a)
- DAG1 (dystroglycan 1)
- MRPL3 (mitochondrial ribosomal protein L3)
- TOP1MT (DNA topoisomerase I mitochondrial)
- ACO1 (aconitase 1)
- ATP5IF1 (ATP synthase inhibitory factor subunit 1)
- CASP4 (caspase 4)
- WARS1 (tryptophanyl-tRNA synthetase 1)
- EIF2S2 (eukaryotic translation initiation factor 2 subunit beta)
- EEF1G (eukaryotic translation elongation factor 1 gamma)
- PRKACB (protein kinase cAMP-activated catalytic subunit beta)
- FLOT2 (flotillin 2)
- AGR2 (anterior gradient 2, protein disulphide isomerase family member)
- SHMT2 (serine hydroxymethyltransferase 2)
- MTMR1 (myotubularin related protein 1)
- LAMP1 (lysosome associated membrane protein 1)
- YME1L1 (YME1 like 1 ATPase)
- RPS11 (ribosomal protein S11)
- RPL17 (ribosomal protein L17)
- UXS1 (UDP-glucuronate decarboxylase 1)
- KLHL21 (kelch like family member 21)
- EHBP1 (EH domain binding protein 1)
- SORBS2 (sorbin and SH3 domain containing 2)
- ATP5PO (ATP synthase peripheral stalk subunit OSCP)
- FAM168B (family with sequence similarity 168 member B)
- HM13 (histocompatibility minor 13)
- AARS1 (alanyl-tRNA synthetase 1)
- GPRC5C (G protein-coupled receptor class C group 5 member C)
- TPM3 (tropomyosin 3)
- SCAP (SREBF chaperone)
- RPL38 (ribosomal protein L38)
- TPD52L2 (TPD52 like 2)
- AGER (advanced glycosylation end-product specific receptor)
- PPP3CA (protein phosphatase 3 catalytic subunit alpha)
- NOMO1 (NODAL modulator 1)
- GRB10 (growth factor receptor bound protein 10)
- RTF2 (replication termination factor 2)

Study: PMID:14767473
Link: http://genesigdb.org/genesigdb/signaturedetail.jsp?signatureId=14767473-Table4
